Organism: Homo sapiens
Source: Harmonizome dataset GO Molecular Function Annotations 2015
Set type: molecular function

Genes (204):
SPOUT1, PCMTD2, ZCCHC4, RNMT, TYW3, SETD9, SETDB1, NOP2, DPH5, TFB2M, DIMT1, NNMT, SETD3, PRDM11, TGS1, CMTR1, SMYD3, PRDM9, CAD, TRMT9B, EHMT1, MRM2, MGMT, PRMT1, TRMT13,
SETD7, IRF4, METTL3, EHMT2, SMYD5, TYMS, KMT5C, ICMT, METTL5, PRDM12, COMT, METTL6, METTL13, PRMT9, PRDM8, PRDM1, PRDM10, TRMT10A, TRMT1, MRM3, PRMT6, NSUN3, SMYD4, PRDM7, ALDH1L2,
BUD23, PRDM15, ASMTL, EED, RRP8, SETDB2, TRMT112, TRMT61A, TRMT2B, TRMT44, KMT2C, DOT1L, HEMK2, SETD2, OTC, VCPKMT, GAMT, ASH1L, LCMT1, SETD6, FBXO11, SUV39H1, MEPCE, LCMT2, TRDMT1,
FBL, METTL2B, EEF2KMT, KMT2A, METTL15, WDR5, PCMTD1, METTL4, COMTD1, PRDM5, TARBP1, NSUN4, FAM86C1P, GCSH, COQ5, METTL17, KMT5A, THUMPD2, PRMT8, SUV39H2, TRMT10B, TRMT11, NSD1, SHMT2, METTL1,
SETD4, ECE2, PRMT3, WDR4, METTL14, METTL21C, METTL25B, ALDH1L1, PRDM13, AS3MT, SMYD2, NDUFAF7, EEF1AKMT2, TRMT1L, KMT2B, SETD1A, METTL21A, EZH2, RBBP5, BCDIN3D, PCMT1, KMT5B, OCLN, TFB1M, FTCD,
ETFBKMT, TMT1B, EEF1AKMT1, GART, DNMT3B, BHMT, DNMT1, SHMT1, AMT, FAM86B2, PRMT2, TRMT2A, SETD1B, SMYD1, TMT1A, METTL23, PEMT, CMTR2, CXXC1, PRDM2, EZH1, PRMT7, TPMT, METTL16, ALKBH8,
EEF1AKMT3, METTL2A, SUZ12, METTL24, GNMT, THUMPD3, NTMT1, FTSJ1, PRMT5, TRMT5, DNMT3A, MTFMT, PRDM6, ATIC, MRM1, WDR82, CARM1, HNMT, MEN1, BHMT2, NSD3, EMG1, PNMT, NSUN6, METTL18,
FAM86B1, NSUN2, ASH2L, ASMT, PRDM14, KMT2D, MTR, NDUFAF5, NSUN5, EDF1, KMT2E, HEMK1, TRMT10C, CSKMT, NTMT2, SETMAR, TRMT61B, FTSJ3, METTL25, INMT, SAMTOR, COQ3, PRDM4, GATM, CAMKMT,
NSD2, METTL22, HENMT1, LRTOMT

Gene list: transferase activity, transferring one-carbon groups
Catalysis of the transfer of a one-carbon group from one compound (donor) to another (acceptor). (Gene Ontology, GO_0016741)
Link: http://amigo.geneontology.org/amigo/term/GO:0016741
